Tuberculosis, Spinal
Homo sapiens, DisGeNET, all sources

UMLS: C0041330
Class: Disease or Syndrome

Score below 0.1, mostly text-mined (29):
- TNF (tumor necrosis factor)
- CCL2 (C-C motif chemokine ligand 2)
- IL10 (interleukin 10)
- VDR (vitamin D receptor)
- IL4 (interleukin 4)
- BMP4 (bone morphogenetic protein 4)
- CD14 (CD14 molecule)
- HLA-DQA1 (major histocompatibility complex, class II, DQ alpha 1)
- HSPE1 (heat shock protein family E (Hsp10) member 1)
- IFNG (interferon gamma)
- IL6 (interleukin 6)
- MBL2 (mannose binding lectin 2)
- MMP1 (matrix metallopeptidase 1)
- MMP9 (matrix metallopeptidase 9)
- MMP13 (matrix metallopeptidase 13)
- MT1JP (metallothionein 1J, pseudogene)
- P2RX7 (purinergic receptor P2X 7)
- SPP1 (secreted phosphoprotein 1)
- MAP3K7 (mitogen-activated protein kinase kinase kinase 7)
- TLR2 (toll like receptor 2)
- NR2C2 (nuclear receptor subfamily 2 group C member 2)
- VCAM1 (vascular cell adhesion molecule 1)
- PHB2 (prohibitin 2)
- SMUG1 (single-strand-selective monofunctional uracil-DNA glycosylase 1)
- NCAPG2 (non-SMC condensin II complex subunit G2)
- SIL1 (SIL1 nucleotide exchange factor)
- SNHG15 (small nucleolar RNA host gene 15)
- THEMIS (thymocyte selection associated)
- MIR155 (microRNA 155)
